# cell surface

Organism: Macaca mulatta
Source: Gene Ontology annotations
Aspect: cellular component
Evidence codes: IBA biological aspect of ancestor; IEA electronic annotation; ISS sequence or structural similarity

The external part of the cell wall and/or plasma membrane.

Genes annotated directly (16):
- ABCC2 (ATP binding cassette subfamily C member 2): is active in, IEA | located in, IEA
- APOA4 (apolipoprotein A4): colocalizes with, IEA
- BSN (bassoon presynaptic cytomatrix protein): part of, IEA
- BST2 (bone marrow stromal cell antigen 2): is active in, IBA | part of, IEA
- CXCR3 (C-X-C motif chemokine receptor 3): located in, IEA | is active in, IEA
- GPR37 (G protein-coupled receptor 37): is active in, IEA | located in, IEA
- GREM1 (gremlin 1, DAN family BMP antagonist): colocalizes with, IEA
- HPN (hepsin): located in, ISS; IEA
- HTR3B (5-hydroxytryptamine receptor 3B): part of, IEA
- ITGB6 (integrin subunit beta 6): is active in, IBA; IEA
- LRP4 (LDL receptor related protein 4): located in, IEA; ISS (part of neuron)
- PKD2L1 (polycystin 2 like 1, transient receptor potential cation channel): colocalizes with, IEA
- RAMP2 (receptor activity modifying protein 2): is active in, IBA | located in, IEA; ISS
- SULF1 (sulfatase 1): located in, IEA; ISS | is active in, IBA
- TREM1 (triggering receptor expressed on myeloid cells 1): is active in, IBA; IEA
- TYROBP (transmembrane immune signaling adaptor TYROBP): located in, IEA; ISS | is active in, IBA

Genes annotated directly: located in, IEA (344):
A0A1D5QT62, A0A5F8A6E2, A0A5F8ADS5, A0A5F8AGU7, ABCB11, ACE2, ACHE, ACKR3, ACVR1B, ACVR2A, ACVRL1, ADA, ADAM10, ADAM15, ADAM17, ADAM8, ADAMTS15, ADGRA2, ADGRF5, ADGRG6, ADGRV1, ADRA2B, ADTRP, AGER, AIMP1,
AJAP1, AMELX, ANGPTL3, ANXA1, ANXA2, ANXA4, ANXA9, APMAP, APOH, AQP11, AREG, ART1, ATP5IF1, AXL, B4GALT1, BACE1, BCAM, BGN, BMP10, BMP2, BMPR1A, BMPR2, C1QBP, C1R, C1S,
C2, C3, CA4, CALR, CAPN5, CCR10, CCR5, CCR6, CCR7, CCR9, CD151, CD1D, CD2, CD200R1, CD200R1L, CD22, CD226, CD28, CD34, CD38, CD4, CD40, CD44, CD46, CD47,
CD55, CD58, CD5L, CD63, CD9, CD93, CD99L2, CDC20, CDH17, CDH2, CDH5, CFB, CFTR, CHRNA1, CLEC17A, CLEC2D, CLEC5A, CLIC4, CLU, CNTN2, CNTNAP2, CORIN, CSF1R, CSPG4, CX3CR1,
CXCR2, CXCR4, CYP2W1, DCBLD2, DIP2A, DMD, DPP4, DSCAML1, DSG2, DUOX1, EGFR, ELANE, EMP2, ENPP3, EPCAM, EPHA2, EPHB6, EPO, ERP44, F2R, F3, FAP, FASLG, FCER1A, FCER1G,
FCGR3, FCRL1, FCRL2, FCRL3, FCRL4, FCRL5, FCRL6, FGB, FGF10, FGF22, FGFBP1, FGFR2, FGG, FOLH1, FOLR2, FSHR, FURIN, FZD10, FZD3, FZD4, FZD5, FZD6, FZD9, GHR, GHRHR,
GHSR, GJD3, GPRC5B, GRIN2A, H2BC1, H9H2Q7, HBEGF, HHIP, HJV, HNRNPU, HRG, HSPA5, HYAL2, HYAL4, IDE, IGF2R, IL12B, IL15RA, IL17RC, IL2RB, IL2RG, INTU, IQGAP2, JAM2, KCNA1,
KCNA5, KCNH2, KCNH5, KCNQ3, KDR, KISS1R, KIT, KRT4, L1CAM, LBP, LDLR, LILRA5, LIPG, LMAN2, LOC100426197, LOC106995452, LOC106996081, LOC106996676, LOC694372, LOC714964, LOC715737, LOC719702, LOC720309, LOC720351, LOC721575,
LOC722711, LPAR1, LPAR2, LPL, LRFN1, LRP6, LRPAP1, LRRC32, LRRC8A, LTF, MAMU-A, MAMU-A3, MAMU-B, MAMU-B18, MAMU-DRA, MAMU-E, MAMU-F, MAMU-I, MASP1, MASP2, MELTF, MPL, MRC1, MRPS6, MS4A1,
MSN, NCAM1, NDP, NECTIN2, NLGN1, NLGN2, NLGN4X, NOD2, NOTCH2, NOTCH4, NRXN1, NTRK1, PDGFA, PDGFB, PDGFRA, PDGFRB, PEBP1, PHB1, PHB2, PICALM, PKD1, PLA2G1B, PLA2R1, PLAT, PLAU,
PLAUR, PLVAP, PRLR, PRNP, PROM1, PROM2, PTPRC, PTPRJ, PTPRK, PTPRT, PXDN, RALA, RC3H2, RER1, RGMA, ROBO1, ROS1, RSPO2, RTN4R, RTN4RL1, RTN4RL2, SCARA5, SCN5A, SCUBE1, SCUBE2,
SCUBE3, SELL, SEPTIN2, SERPINF2, SFRP1, SFRP4, SHH, SLAMF1, SLAMF9, SLC1A2, SLC1A3, SLC26A9, SLC32A1, SLC3A2, SLC46A2, SLC4A4, SLC6A3, SLC7A11, SLITRK3, SLITRK6, SORL1, SORT1, SPARC, SPINLW1, SPN,
SRPX2, TEK, TF, TFPI, TFRC, TGFA, TGFBR1, TGFBR2, THBD, THBS1, THY1, TLR2, TLR4, TMPRSS11F, TNF, TNFRSF11A, TNFRSF1A, TNFSF4, TNN, TNR, TNS1, TNS3, TREML1, TRPC4, TRPV2,
TSPAN14, TSPAN15, TSPAN33, TSPAN8, TSPEAR, TYRO3, UPK1A, USP14, VAMP4, VASN, VCAM1, VEGFA, WNT1, WNT3A, WNT4, WNT5A, WNT5B, WNT6, WNT7A

Genes annotated directly: is active in, IBA (69):
A0A5F8A5R9, AMBP, ANOS1, CEACAM1, CEACAM20, CEACAM4, CEACAM5, CEACAM7, CFC1, CLSTN1, CLSTN3, CST8, CUZD1, DCC, EGFL7, EMCN, ENG, F6S178, FLT3LG, GP2, GPC1, GPC2, GPC3, GPC4, GPC5,
GPC6, IGSF5, IL18R1, IL18RAP, IL1R1, IL1R2, IL1RAP, IL1RAPL1, IL1RAPL2, IL33R, IL36R, ISLR2, ITGA10, ITGA11, ITGA7, ITGA9, ITGBL1, KLRB1, KLRC1, KLRC2, KLRD1, LAG3, LOC100424026, LOC100425060, LOC106996371,
LOC114669832, LOC694004, LOC709248, MSLN, MXRA8, NCR2, NEO1, OIT3, OTOA, SDC1, SDC2, SDC3, SLC6A1, STRC, TECTB, TNFSF18, UMODL1, WIF1, ZPLD1

Genes annotated directly: is active in, IEA (21):
- TMIGD1 (transmembrane and immunoglobulin domain containing 1)
- MDGA1 (MAM domain containing glycosylphosphatidylinositol anchor 1)
- SARM1 (sterile alpha and TIR motif containing 1)
- SERPINB5 (serpin family B member 5)
- EFNB1 (ephrin B1)
- ADAM7 (ADAM metallopeptidase domain 7)
- MYH10 (myosin heavy chain 10)
- OCA2 (OCA2 melanosomal transmembrane protein)
- SLC1A1 (solute carrier family 1 member 1)
- MYH9 (myosin heavy chain 9)
- IRAK4 (interleukin 1 receptor associated kinase 4)
- RS1 (retinoschisin 1)
- CD300E (CD300e molecule)
- KCNJ1 (potassium inwardly rectifying channel subfamily J member 1)
- IL23R (interleukin 23 receptor)
- IRAK1 (interleukin 1 receptor associated kinase 1)
- CHRD (chordin)
- GABRB3 (gamma-aminobutyric acid type A receptor subunit beta3)
- TIRAP (TIR domain containing adaptor protein)
- DAG1 (dystroglycan 1)
- MYD88 (MYD88 innate immune signal transduction adaptor)

Genes annotated directly: located in, IEA | is active in, IBA (19):
- ANTXR1 (ANTXR cell adhesion molecule 1)
- APP (amyloid beta precursor protein)
- CD200 (CD200 molecule)
- ITGA1 (integrin subunit alpha 1)
- ITGA2 (integrin subunit alpha 2)
- ITGA3 (integrin subunit alpha 3)
- ITGA6 (integrin subunit alpha 6)
- ITGAD (integrin subunit alpha D)
- ITGAV (integrin subunit alpha V)
- ITGB1 (integrin subunit beta 1)
- ITGB2 (integrin subunit beta 2)
- ITGB4 (integrin subunit beta 4)
- ITGB8 (integrin subunit beta 8)
- NRROS (negative regulator of reactive oxygen species)
- RAMP1 (receptor activity modifying protein 1)
- RAMP3 (receptor activity modifying protein 3)
- SCARB1 (scavenger receptor class B member 1)
- SULF2 (sulfatase 2)
- TMX3 (thioredoxin related transmembrane protein 3)

Genes annotated directly: is active in, IBA | located in, IEA (44):
ITGA2B RTP2 CD74 CD36 LY6D FAM234A UMOD CLSTN2 NGFR DCSTAMP CLEC7A CRIPTO PDIA4 ANTXR2 LRFN2 PDIA3 LRFN3 LOC708398 ITGA5 SNRPA1 RTP1 NLGN3 LRFN4 CLEC9A TIGIT
HAVCR2 SDC4 ITGB3 AAMP ITGAM SMIM1 ENPP1 ITGAL ITGA8 ITGB7 TMEM102 TNFRSF10B ITGA4 NOTCH1 LRFN5 TNFRSF10A ITGB5 TREML2 GLDN

Genes annotated directly: located in, IEA; ISS (8):
PCSK9, HCST, LAMP3, KLRK1, ADIPOQ, TGFB1, CD40LG, CX3CL1

Further genes annotated to more specific terms (210):
A0A1D5QFT2, A0A1D5QP04, A0A5F7Z919, A0A5F7ZE07, A0A5F7ZIX6, A0A5F7ZX20, A0A5F8A6W3, ABCA1, ABCG1, ACE, ACKR2, ACKR4, ADAM1, ADAM20, ADAM21, ADAM29, ADAM30, ADGRA3, ALCAM, AMOT, ANO1, ANPEP, AQP4, ASGR1, ASGR2,
ASTN1, ATP1B2, ATP6AP2, AZGP1, B2M, BTN1A1, BTN3A3, BTNL8, CCR1, CCR2, CCR3, CCR4, CCR8, CCRL2, CD14, CD163, CD163L1, CD19, CD1A, CD1B, CD1C, CD1E, CD207, CD209, CD209L2,
CD244, CD248, CD274, CD276, CD33, CD3D, CD3E, CD3G, CD48, CD79A, CD79B, CD80, CD83, CD84, CD86, CD8A, CDH13, CHRNA7, CLCN3, CLEC10A, CLEC12B, CLEC14A, CLEC2A, CLEC2B, CLEC4A,
CLEC4C, CLEC4D, CLEC4E, CLEC4F, CLEC4G, CLEC6A, CLPTM1, CNTFR, CSF2RB, CTLA4, CTSB, CXCL10, CXCL12, CXCR1, CXCR5, CXCR6, DNAI2, drb1, ECE1, EFNA5, ENOX2, ENPEP, EPOR, ERMAP, F2,
F7HDN1, FAS, FCER2, FCGR1A, FCGR2A, FCGRT, FCRLA, FCRLB, FGA, FLOT1, FOLR1, GFRA1, GFRA2, GFRA3, GFRA4, GFRAL, GLRA1, GSR, H9H2Y6, H9H333, HEPACAM, HFE, HHLA2, ICAM1, ICOS,
ICOSLG, IGSF21, IL12RB2, IL13, IL17A, IL21R, IL2RA, IL31RA, IL40, IL4R, IL6ST, IL7R, IL9R, LCT, LILRB1, LOC106996466, LOC106998081, LOC114672614, LOC114679594, LOC694076, LOC694135, LOC694341, LOC694466, LOC694600, LOC697527,
LOC705334, LOC709999, LOC713573, LOC713632, LOC719831, LOC720132, LOC723030, LRP2, LY6G5C, LY6G6C, LY6G6F, MCAM, MFGE8, MICB, MILR1, MOG, MR1, MS4A2, NCBP3, NEU3, NT5E, P2RX1, P4HB, PDCD1, PDCD1LG2,
PECAM1, PLET1, PRND, ROBO4, S1PR1, SCNN1A, SCNN1B, SCNN1G, SELE, SELP, SEMA7A, SLAMF6, SLAMF7, SLAMF8, SLC2A4, SPA17, ST14, TAPBPL, TAS2R16, TCN2, TFR2, TGFBR3, TLR8, TMC1, TMEM123,
TNFRSF13B, TNFRSF13C, TNFRSF14, TNFRSF18, TNFRSF4, TNFRSF9, TRPM8, VSTM5, VTCN1, XCR1

Identifier: GO:0009986
Synonyms: cell associated; cell bound
Parent terms: is a cellular anatomical structure
Child terms with annotated genes: external side of plasma membrane (318)
